Organism: Homo sapiens
Source: Enrichr library ARCHS4 Cell-lines
Set type: genes most highly and specifically expressed in a cell line or tissue across uniformly processed public RNA-seq samples
Resource: http://amp.pharm.mssm.edu/archs4

Genes (2394):
RPS26P28 PNPLA3 MYOC NYNRIN RPL23AP59 KCNK15 TPPP PCDHGB7 NKX3-2 FAM131C HNRNPA1P62 OR5P2 ZNF177 NEK9 ABCG4 WNT8A NES DPCD SKIC8 PDZD4 HNRNPA1P67 XCR1 RANP7 MCPH1 KRT18P26
LRATD2 HNRNPA3P1 PYGO1 KCTD6 DNAJC1 SALL4 SYNGR3 DMRTC1 MAP1A HEXB RPE65 IGKV1OR10-1 KCNJ16 NOL8P1 VSTM2L GPNMB VWF SETDB2 XRCC6P5 LEMD1 GBX2 CLCNKB RTN4R PSG9 RFPL4B
IFI27L2 ZDHHC8BP TENM4 DUXA KREMEN1 CSPG4P13 ECEL1P1 CACNA2D2 EEPD1 HMGB1P35 RSU1P1 SNRPGP15 CYP4F22 CCNYL2 TMEM221 DHX9P1 TPRX1 WIF1 RGPD6 KIF12 HNRNPLP2 CRH CAMK2D TMA16P1 PGGT1BP1
GCNT4 SUMO2P7 EXD1 BCAR1 PRAMEF2 TMEM150B ULK2 KCNK4 IGSF9B HTR7P1 P3H3 PVALEF SERTAD2 CYS1 TMEM38A CCDC89 ZNF391 TRIM43 KISS1R TMEM151A SLC7A4 C1QL1 AIFM3 CGB1 DLL3
HOXA11 TUBB1P1 RPS23P9 DYNC2H1 FOXI1 SOST SALL4P1 CDKL2 P3H2 CLCNKA SPRY1 DYNC1I2P1 GRIN2D RPL23AP97 FBXO27 GPR137C NACA3P MRPL30P1 PWWP2B ENO3 GPSM1 KLHL5 TP53BP1 CCDC6 RBPJ
AQR RPL5P17 ZNF861P HS6ST2 ANKRD31 TPSG1 ASPHD1 PCDHAC2 RBM17P2 LRRC37A12P LMOD1 ZDHHC1 NLRP6 RCOR2 BAMBI MARK4 NOP56P3 CARMIL2 FGD5 KRT8P30 TUBB3 SLC1A1 EIF3LP1 ROM1 CBX3P1
SLC17A7 TMEM178A PPL RASA4DP ALG1L6P CBLN3 TBPL2 MUC20P1 NANOS2 NID1 FBLN1 RSPH10B TMEM9 CADM4 PCDHA14 ZNF608 PTP4A1P6 SLC16A11 TMEM92 CEACAM8 GPIHBP1 PRR18 TMEM121B APOE OLFML2A
ATP4A HLA-DMB LAMTOR3P1 GJA1 TPTE2P5 ARL4C PLAU H2AC10P PCDHA3 RSPH6A COL5A2 WLS CELSR1 MFAP2 PKM TSPAN33 EVI5L UBE4B DLX1 FMO1 HNRNPA1P36 ZSCAN10 PRAC2 HMGCR AMOTL1
CHI3L1 MXD4 CRACD TRIM43B RBBP4P3 RPL23AP48 BHLHE41 USP17L20 AFF3 ATG9B CCDC50 SERPINH1 LRCOL1 NDUFA5P10 SPSB1 ZSCAN23 PRODH TRIM46 CIBAR2 MGMT EEF1A1P7 PHF21B MYH10 LOXL2 SULT4A1
CBR3 NAP1L5 AGFG2 ELAVL3 CFAP46 TMEM150C ZNF217 GIPC1 SSR4P1 PCP4 LRRC10B TENM2 LYPD6 HMGN1P36 NAA35 FIBIN CPT1C CA2 DNMBP SCGB3A2 CCDC33 UCP2 LMTK1 SMO RAB15
BIK RTBDN TEX22 SIRPAP1 AK8 BCL2 PAK6 COMMD3-BMI1 CEP44 LRRK1 PLPPR5 NUPR1 ANKRD10 PRSS33 MATCAP2 ADGRL1 PKMP1 ANKRD34B TMED10P2 VAT1 NTRK1 CLEC4GP1 PYGM TRIM53AP BNIP3P26
MMP24 MECOM TSPAN18 HERC2P7 USP34 KCNT2 KRT8P10 ID3 PLPPR3 FANK1 HS3ST4 MEX3D PAQR7 ITGB6 ADRA1B MEIS2 SKIDA1 PBX4 SLFN12 STMN3 LIMS4 PLCE1 RPSAP74 RGS14 MTND1P2
FMO2 KRT8P2 ERC2 PABPC1L2A CEACAMP5 ADAMTS7P4 DRC10 FSBP GRIK5 LRP1 USP44 RNF2P1 ADGRB1 BDNF PRAP1 SYT14P1 HABP4 S1PR5 ITM2C KRT18P24 MACO1 DUXAP9 KRT18P23 SMAD9 ST18
KRT18P1 NRBF2P3 SCHIP1 SMARCD3 KRT8P39 GPR75-ASB3 STRADB MIR1915HG KIRREL2 AIF1 NME9 RPL17P41 ZNF667 MDH1B ARHGAP45 DNAAF4 PGGT1BP2 CFAP77 HOXA9 SEMA3D IFT140 SLC6A19 HOXC4 THA1P MKRN6P
EZR TXLNGY TMCC2 C1QTNF9 TNNT3 POGLUT3 RAC1P2 NDUFB8P2 TRIM74 AQP12A FAM169A AMOTL2 RPS2P48 FAM234B BEX1 MAPK11 HNRNPA1P72 RPL24P7 ABCA3 EEF1A1P21 BBC3 ENO1P4 SHC2 ZFYVE26 RHBDF1P1
RPS3AP54 PPP1R42 KCNG3 TIFAB MEOX1 PHLDA3 CPHL1P CBX1P1 CFAP52 SEMA4G ASIC1 EIF4E1B SINHCAFP2 NPTXR ACTG1P1 NPFF IGDCC4 FSCN2 GCGR TSPAN4 GCNT2P1 CD177 PMEL DEPDC1B HNRNPA1P8
KCP GTF2H2B VCP EXOSC3P1 GREB1L OR2B3 SHROOM3 LMF1 SLC6A17 ZNF709 RAB5CP2 KCNC3 TTLL1 TMEM51 NDUFB4P1 PDGFRL CDC37P1 ID1 KRT8P7 USH2A SPAG9 TRERF1 MATN2 SRCIN1 CNTNAP1
RPS6KA1 MMP14 LRP4 TRPM1 SLC25A1P3 ADAMTS1 TMEM270 GPR153 AQP6 CNN1 ICA1L SAMD11 KIRREL1 CYBRD1 RPS8P10 PPY WNT5B RHBDL3 TRIM49D2 CCDC40 SOCS1 FRMD4B BTBD8 LOXL1 COL4A4
SLC4A7 ZNF467 CD7 PRPH RPL12P7 CCDC92B SORBS3 RND3 TDO2 HDAC9 OR5AU1 DNM3 PCOTH SEMA3E KRT8P36 IQCJ-SCHIP1 FSTL1 HHAT RPL7P46 VASN TMEM207 SLC25A5P6 HOXD3 MTRNR2L3 EIF4BP9
PHB1P4 RPL19P18 GJD3 SBK2 DNAI3 LIPG NBEA ORAI2 KCNJ13 GATM BMP3 SEMA6B DMD CCDC192 MAP3K14 GPR162 ABTB3 BEND4 CFAP206 SPINT2 TBC1D3K ADGRB2 TUBB8 BEX4 TEX19
FBN3 LDHD PTP4A3 RIBC1 FAHD2CP RPRM KRT18P21 KRT8P3 HHLA1 RPL3P7 CNIH2 RPL3P10 MARCKSL1P1 DYRK1B SLC7A7 ZNF114 PCDHA8 CCDC102A DPYSL5 DUSP3 APOBEC3H RAB39A SERPING1 PHLDB3 ATP5F1CP1
PIANP GRIK4 GYG1P1 YBX2P1 ST6GALNAC2 PPM1J RPS7P9 FGFBP3 NEFHP1 PLD4 RPL9P31 PKD1L2 TAT OXCT2 PABPC1P2 SLC25A13 PIP5KL1 MAP3K12 RBM17P4 PRDM8 SNRPFP1 NFE2L3 ARID3A SH2B2 KRT8P31
FBXO43 EDA2R KCNJ2 PDE6G MEGF11 TMEM26 EMP1 SDR42E2 ADAM11 SNRPGP2 ZFR2 DMBX1 HOXC8 ADRB1 BAG4 NEURL2 XRCC4 KRT18P16 PCLO ETHE1 CKM EVC2 FAM171B EML4 CEACAMP9
COX6B1P4 SCML2P2 H6PD MCIDAS PRTG NEK2P4 KCNN1 ARHGEF3 MPP4 POM121L1P CROCCP1 TMEM231 FZD7 EXOC3L1 PKMP2 PPIAP32 SSBP4 LRP3 EEF1GP8 AKR7A2P1 CREG1 SLC17A6 BCAN AKT3 GNAZ
SNTA1 HOXC13 PLEKHG4B TRIP6 CTBP2P7 COL11A1 AGGF1P1 ERRFI1 FGD1 NSUN7 AZIN2 TPGS1 TRPC1 BCAR1P1 KCNH1 TRPC7 MLF1 ZNF658B TUBB8P10 ELOVL7 ADTRP CCDC87 DHDH CRHBP SUGCT
TMEM170B PCED1B TM4SF18 KRT8P24 ZNF775 APBB1 GGN CRB2 WNT6 ITSN1 PSG3 COX5BP7 PCDHA13 CNN2P9 ASNSP3 FLCN ELOVL4 GXYLT2 RPS7P15 HSPE1P22 TRIM53CP SLC22A17 ADCYAP1 CCSER1 SHROOM2P1
CTF1 IFNL4 METTL24 SPNS3 GABARAPL1 RPL29P7 TRIM49B PDE4DIPP1 CPSF1P1 ZNF730 CECR2 HMGB3P30 SAT1 SEC23A DAPK3 PRAC1 NFKBIE ATP10A PARP1P1 LIMK1 FIGN VSTM1 LGI1 RGS1 JAK3
TUBB4A PIK3CD EXTL1 KRT18P19 CSPG4 RPL32P29 KNDC1 TMEM120B TMEM176B C1orf146 METTL8P1 AOC1 DAPK2 KCTD17 MAPK12 KRT18P64 EIF1AY SCUBE1 OLFML1 ATPAF2 MME CD300LG ECEL1 FBXO36 C7orf57
MRPS6 PSMC1P2 ACAA2 OSTN FOXJ1 KRT8P21 DIXDC1 CCDC74A TRPV2 BCAR1P2 KIF7 CHL1 ARMC9 RSPH14 MEGF8 FRZB SNX31 PARP4P1 GRIN3B PPME1 MTMR11 VGF TRIM48 ATP8A1 TMEM151B
VIM NF1P11 PGAM2 THBS4 CBARP PPP1R9A HDAC1P1 GALNT1 TMEM135 VCL LRRC8C SPAG6 CCNHP1 PLA2G3 SH3BGRL2 CDH23 SSU72P6 LRRC4B TMEM190 KCNJ12 CCDC110 H3-4 SHISA8 PFN2 CNN2
OR7E7P SNX19P2 NTN3 LATS2 CFAP61 MTCO2P17 PSG4 MSGN1 SMIM10 SNCA CORO6 RPS2P32 WEE2 MGAT3 OR10A6 SWAP70 SYNGR1 UNC93B3 GALNT10 ZFP37 MFHAS1 SERPINH1P1 GLT8D2 PLAC9 PDGFB
PNMA8A DKK3 STON1-GTF2A1L ENTR1P2 PBX2P1 PCDHA1 RSPO3 SCD BLOC1S2P1 CIMAP1D SLC25A6 EXOC7P1 BMS1P15 TP53I11 TCN2 PSG6 DPEP1 STK24P1 MIB1 APOLD1 SHC1 SORBS2 VCAN KIDINS220 PSG7
FUZ MSX1 ISYNA1 ODAD1 VPS41 BCRP6 SLC44A3-AS1 ENPP7P10 SYBU LMNB2 OR7E136P CSF1 PDGFRB HBEGF ANKRD24 KRT18P20 ITPRIPL1 TCF7L1 KCNH2 SH2D5 RPSAP26 COX5AP2 CEP78 CA11 RSPO1
GXYLT1P4 REEP2 SSC4D BST2 LRRC74BNL TMEM35A CHST3 ODAD3 GGACT CACNG7 EPHB3 RHOQP3 PHB1P13 KCNN3 EIF4BP7 FBXL2 DLG4 COL9A1 CSPG5 CEACAMP11 ZNF581 OTX2 F2R ABCC6 GSN
DNAAF19 SPNS2 LDC1P SMAD6 SERPINE1 ACOX2 SUMO1P3 ERI1 YBX2 WNT2B KRT18P10 PHACTR2 ME2P1 RARG COL18A1 CHRD CICP18 SETP4 BEGAIN PLEKHA3P1 TNNI1 PTCHD3P1 ACTRT3 SUSD5 RPL5P8
PER3 HNRNPA1P26 RPS27P25 SEMA4F CLDN19 DSP RGS9 ZNF658 USP51 IFFO1 TPRX2 NECAB2 ST13P12 PPP2R1B EIF3LP3 MAT1A CDC20B ESPNL RUFY3 MYBPC3 ACTN3 ZFP90 ANGPT2 DUSP2 MAMSTR
MTCO3P12 CCDC160 IL6R SLMAP COLQ SNRPN SOCS3 LY6H STRADBP1 CACNG4 KRT18P48 CTBP2P8 CCM2L EFNB3 FKBP1B UBTFL6 TUBB8P8 EMID1 PALM PFN1P10 KCNJ4 DPYS RPL7L1P1 FAM185BP IGKV1OR-2
ISLR HOXC5 UGCG CPLX1 FIGLA CES5AP1 ATP5MFP1 GPC3 HOGA1 INA MRC2 EDN2 RND2 KCNE2 PABPC1 SEMA5B CRIPTOP7 VWA1 MED15P6 GEM ANKRD46 GPR20 HNRNPA1P45 TMEM200B STX1B
ASAP3 SIRT4 POU6F2 LHX1 KRT18P14 FBLIM1 ACTP1 PPP2R3B GCHFR WFIKKN1 KRT18P17 LCA5 TIMM8BP2 ICA1 IQCE AZU1 EEF1A1P26 IRS1 SPAG17 GOLGA2P3Y GSPT2 SEL1L3 NOX3 AP2A1 SBK3
LGALS3 SLC6A20 SALL2 WTIP LRRC15 EEF1A1P34 MYCL C3P1 RPSAP63 MYL9 CAVIN1 TMEM130 HPCAL4 EDEM2 CCNO LINC00431 ZNF736P9Y KCNH3 MIX23P2 PLEKHA4 PTPRS TAF4B KRT18P28 TUBB8B FGFR2
FGF20 OSBPL1A DNAAF5 NOVA2 USP17L17 USH1G ADCY8 PSD2 HOXA7 TM6SF2 RPL5P24 EEF1A1P1 KRT8P19 CRYGC PARD3 NRXN2 ACR ELK3 PLCH1 HBZP1 TMPRSS15 KRT8P49 PGLYRP1 ATP6V1G2 SP6
RPS4XP14 GRAMD4P2 PFN1P9 PPM1H CNN3P1 KRT18P33 RNF223 GPC4 TRAV39 PRIM2 ADAMTSL4 RPL3P5 PGAM1P12 TBXA2R ADORA1 APLP1 P2RX3 NDUFB4P8 MEIOB GPR61 FAM110D CLYBL CCDC81 IL34 KIAA0319
WDR82P2 CCDC74B TIGD4 HORMAD2 ASPNAT CEACAMP1 ZFP64 ARID3C IRF2BPL SH2D7 ACHE SSPN RAB44 CAMK2A NCCRP1 GAREM2 GJC1 GSC2 KCTD19 TLE2 SERPINB9 PRKY KREMEN2 COX6CP16 MMP10
CTSV THBS3 ARHGAP4 PRAMEF8 AGGF1P2 GJD2 PRKCA NR2F1 ELL3 CAB39L CEP295NL KRT8P8 NRG1 CCT8 SKOR1 SPOP GOT2P3 SYT3 TYROBP PPFIA3 MOSPD1 CCNG1 GABRA5 FSD1 PRELID1P4
TUBA3GP GNG13 LOC102723475 EIF4BP3 SMTNL1 HS1BP3 DLGAP3 RFLNA GLIS3 FNDC11 DNAAF11 CNN3 ZNF876P BANF1P2 SCARF2 RPL23AP6 CCDC88B NRROS RBPMS2 PIWIL1 CLIP2 RPL12P48 LARP6 ABR TRIM80P
WNK3 IQCH FHAD1 GUCY1A2 EIF4A1P4 NATD1 GPA33 PCDHA2 CRABP2 PRAMEF15 C2CD4C PALM3 SEMA3A PSG8 DBF4P1 KLHL25 HSPB2 ZFP28 SAMD14 RPL32P9 FLNC VWA3A PCNPP3 GYG1P3 TMEM119
PGM5 CERS4 MYL12AP1 IL17RD EEF1A1P36 OR10AB1P KRT18P47 PRKAR2B NSG1 UBE2D3P3 FAM110B MEI4 ERICH2 TNKS2 HNRNPA1P6 HOXB13 C13orf42 CDK5R2 TAMALIN FGFR1 EML1 NUAK1 LSAMP WNT11 CTNNBIP1
MAN1C1 TPT1P5 TRO GRHL3 VN1R83P CP GLIS1 FZD2 SSU72L6 PNMA6A KRT18P39 RPL3 IGF2BP3 CFAP99 MYT1 TMA16P2 CGNL1 CGB7 LAMC3 EEF1A1P33 CCR1 RLBP1 ST3GAL5 MTCO1P54 CDCA7L
NPM1P8 SLC16A5 LHX6 PEBP1P1 ST13P13 WDR86 CXXC4 PNMA6B SPESP1 TAGLN ACVRL1 CROCC DTX3 PHB1P7 TNNC2 ZDHHC22 LRRC24 RSPH10B2 ZNF532 EEF1A1P38 KDM5D ZNF521 KLHDC9 PLEKHN1 BIRC7
APOC1 CITED2 HFM1 MSRB3 VGLL4 CUEDC1 HPS3 CXADRP1 TMEM278 OCA2 SMIM17 SEZ6L2 R3HDM2P1 MAST1 RAG2 CD177P1 SPAG1 ECSCR INPP4B HNRNPKP4 B3GALNT2P1 MAP2K2 FHIT RRAS LEFTY2
SNX18P25 ZBBX RGL1 RPL3P2 CARNS1 IP6K3 FAM86KP HRK CASKIN1 PROCR PDE11A ZSCAN18 CHAD TSPAN10 RIMBP2 ATG3P1 BEND3P2 CNN2P4 AGGF1P10 PTGDS TTC28 ZNF80 CERS1 MRPL35P2 NTF4
SLC46A1 NKAIN1 R3HDM2P2 MAGED4 ZNF106 KIF26A EOMES CNTNAP3B RTN4RL1 TLDC2 TRIM71 ARHGAP8 PRKCG ROPN1L AVPR2 GSTM5 WFIKKN2 CCS CSPG4P5 PWWP2A DUXAP8 PCDHA12 ADM SLC9A3P3 CYP4F29P
TCF24 SULF2 LZTS2 RPL31P7 PTH2 KRT8P5 BPIFB4 XRCC6P2 FAM161A CPAMD8 TNNT1 MACROH2A2 NDUFAF4P3 DYNC1I2 NAP1L1P1 MFRP TBC1D3C CCL25 IGDCC3 TRABD2A FDPSP2 ZNF214 KLC3 MAGED4B TPBG
TTLL6 TH PLEKHF1 TDRP ZNF425 S100A3 SPDYC HNRNPKP1 SH2D3C TAS2R8 AGKP1 COL1A2 DNAH10 GATA5 CAB39P1 GGT1 PFKFB2 UMAD1 ARL4AP2 CFAP58 SPAG8 GSTM1 LGMNP1 POU5F1P3 FBXO8
TBX15 CRYAB NHLRC4 L1CAM ABHD12B FEZF2 AMBRA1 ADGRA2 TRARG1 CERT1 TRIM43CP SPOCD1 RPSAP52 HIBADH ADAMTS3 HERC2P10 TCP11 HNRNPA1P69 N4BP3 SLC38A3 SRSF12 SUCLG2P2 ZNF853 GPM6B MSANTD3-TMEFF1
SLC25A6P2 KRT18P8 PKMP4 PEX11G TMEM121 RSU1P3 SLC33A2 OPRL1 CABP7 BAHD1 FAM228A SEC14L1 GABRP MARVELD3 ATP5F1AP3 FAM187A ARID3B TPPP3 DND1P1 TLE6 ANXA6 BEST4 HDX FAM149A METTL9
MCHR1 PRAMEF12 MTND4P9 NT5CP1 DCSTAMP GJA3 BORCS6 BTF3P2 NYX UTS2B DRGX UBE2F-SCLY SDC3 DKKL1 PHOSPHO1 IQGAP2 NAMPTP1 CIART CD207 SHANK1 KIF5C PSG5 UNCX KRT18P61 SLX1B
NFAM1 DNAI7 ANAPC2 TJP3 GDF1 TRPS1 WNT5A CHRNA3 RFK EEF1A1P8 KRT8 PCOLCE MEIS3 RAB39B ZFY SMIM1 CCDC177 CFAP57 SYT14 MIOS FNIP2 EFNA2 PLPPR4 IGFN1 NANOGNBP2
P2RX2 RNF103-CHMP3 RFLNB NEBL SUMO2P18 MSI1 IER5L RPL3P1 THUMPD1P1 MYMK ZDHHC2 MFGE8 PSAT1P1 SPTBN4 SINHCAFP1 KNCN CALCOCO1 XPOTP1 CNN2P12 CELF5 GSTM2 DSE MS4A6E KRT8P22 IL4I1
HLA-T LZTS1 PRR5 ANGPTL2 FGF18 GPAA1P2 GRIN2B ZNF732 KRT8P14 NOTCH2 ADD3 IL27RA MYL10 FRAT1 LRRC20 PI4K2B LHX3 PSME2P2 ZNF157 PRICKLE2 HIC1 UACA H3C8 ANKRD63 OR8S1
CACNA2D1 DZIP1L SLC29A4 PRR35 SVIL2P KRT8P32 CKMT1B HIP1 SSTR5 NEDD9 ZMAT1 DLGAP2 PRR5-ARHGAP8 GABRD SAMD15 MTCO2P15 ANK2 SPARC CRIP2 BTBD10P1 SUCLA2P1 ALG1L7P VSIG10L ZBTB46 SIK2
RPL6P7 KIF17 ITGAV CDV3P1 RBM24 RPL17P37 SRP72P1 DUSP29 BMPR1A TTYH1 PITX3 BRSK1 DLG2 APPL1 NAA40 SYTL1 ACBD7 UQCRFS1P1 PLPP7 ZBTB8A SBK1 ASMTL IRGM DMKN GPR17
ICAM5 COL6A1 LMNTD2 YPEL4 CDH4 ANOS2P DDX50P2 C11orf16 S100A5 TMEM132B DNAJB5 EGFL6 CALY DNAI1 ARMC12 NEURL3 NUTF2P7 TWIST2 ADAMTS10 TENT5B GARIN5B NPFFR2 TM7SF3 SNX5P1 MEX3A
CARMIL3 DYNLT4 CLDN11 LAMB2 DNAI4 SOX8 S100A4 PLEKHM3 RAB34 TSSK6 ATP8B2 TMEM252 TRIM49 ELOVL3 KRT8P23 KRTAP2-1 DBN1 SDHDP6 FRMD4A RTL8B FBXO16 RPL34P33 KCNQ4 MAP6 TPTE2P1
PHYHD1 RPL17P22 TPM1 EPHX4 NFE2 RPRML IBTK WDR82 MACROH2A1 RBBP4P1 EIF3FP3 RAB26 ABHD8 EI24P4 ACOT2 EEF1A1P2 LIF KBTBD13 CTXN1 PCDHA7 GLRX3 ANKRD33B CPEB1 MROH9 TRIM26BP
LRRN3 RPS6KA4 RIMS4 CHRM4 HEBP1 MPND GLTPD2 DNM1P28 TEX38 CD247 SYNM CNTNAP3P2 PLCB2 CAPN11 OR7E115P F2RL2 GLDC CTSF RPS4Y2 BCKDHB DZIP1 DPRXP5 SLITRK5 PAX2 DNAJA1P2
PM20D2 CASTOR1 DDX3Y KLHDC7A EFEMP2 DHFRP1 TMEM220 VRTN TAFA5 PSG10P PEG3 CLDN16 TMEM237 CACNA1H OR10A3 TTLL9 HNRNPA1P71 POC1B IL12A ELFN1 HSPB7 PCDHAC1 MYLK4 BRSK2 DIPK1B
AHCYL2 CCDC42 GSG1 ENTPD8 ARHGAP24 AIRE IRAG1 LAP3P2 OVCH2 L3MBTL3 TBX1 AKR1D1P1 ARHGEF40 CSF1R RGS3 PDHB EVA1A LOXL3 TNNI3 HCRTR1 IGLJCOR18 ADARB1 GPER1 MMRN1 RPL5P31
CD79A HESX1 PLIN3 COL3A1 GSTM4 SEPTIN3 SEMA3B RPL23AP64 NKD2 LTBP4 SLC7A8 COL4A3 GPR149 SNCB RGPD3 BNIP3P39 TMEM160 CREB3L1 ALX4 KCNG2 MATK NEU1 EIF3F RIMS3 RPSAP70
EIF4B SLC5A3 CA12 SYNC SLC16A14 UBE3AP2 NLGN1 LRPPRC SPACA9 TECTA CSMD3 RPSAP27 CYCSP39 GOLGA2P2Y MORF4 LHX2 PAOX HMGB1P37 ECEL1P2 ZNF606 SCRN1 PURG HTR6 ZFP36L2 TPMTP1
ITGA9 COX6CP7 TOM1L2 FUCA1 SMIM45 UPK3B FGF2 HAND2 VPS37D SSTR3 RPSAP32 DAB2IP EBF4 PFAS RASL10A GAD1 CABLES1 ME3 ALPP RHOQP2 SLC5A5 TRIM64B SFN RBP7 NFATC1
LIMS2 RPL21P50 MITF HTR2B HDAC5 CORO1A SERTAD4 DDR2 CYCSP25 TUBB6 KANK2 LIX1 ATCAY C1QTNF4 MIR1199 EIF4A2P3 PCDHA11 NF1P6 ADRA2C RTN2 FAM218A MYO3B GGT3P CNTFR GCNT2
NRTN NR2F6 PCDHB3 KRT18P37 SSH1 S100A1 RBM43 FLII GRIP2 RASGRF2 SLC25A18 SHISA3 ANKRD6 EEF2 SUPT16HP1 LYPD6B PAQR8 GMNC TMEFF1 ARX TNNC1 TINAGL1 RIN1 CACNA1G SPATA6
IL13RA2 FTH1P21 SLC8A2 TUBB8P4 MAP1LC3C HAPLN3 GPC2 WNT8B HACD1 MVB12B NPM1P10 LAMP1 RPL7AP4 S100Z MMP9 NRG2 TXNP1 ALS2 SALL4P6 TUBB8P7 SH3RF2 SPATA16 RADIL RASL10B GRID2IP
DGCR5 ADAMTS7P1 SYNPO FAM171A2 ABCC6P1 TBKBP1 RPL23AP43 SLC4A3 BTF3L4P1 CHODL CD70 LMTK3 RPS6KA2 GIP PALD1 RPS4Y1 TCF15 TTC39A FLNB SYDE1 MAP2K5 CCR3 ZNF837 SHISAL2B KRT18P25
TUB EHD3 HAPLN2 NAP1L1P3 ZFP64P1 LINGO1 BMS1P12 SLC8A1 SSBP3 HOXD4 CXADR WDR17 PTK7 PGPEP1L BCO1 ATP5F1EP2 BNC2 STRA6 FRMPD2B NOTCH3 FLT4 NPM1P23 RPL17P20 AHNAK GULP1
GRAMD1B SAA1 ORAI3 FIGNL2 OGDHL TUBB7P RAB32 KRT18P60 SOWAHD AGTPBP1 CHCHD4P3 CYB5R2 XKR5 PRTN3 CIB2 MICU3 GLCCI1 EBI3 CDC42EP5 KRT8P11 BMS1P13 SNX18P13 KRT8P35 MPP2 LIMD2
NUP42 SYT9 CEND1 OSBPL10 KCND1 TXNRD1 GPAA1P1 KAZALD1 SV2A NAT14 LMX1B CCDC8 ASB2 SLC25A29 PRKCZ ZNF705EP HSPB1P2 CHD5 DIRAS1 UCHL1 ARMCX2 NFATC4 EEF1B2P4 GOT2P2 CD68
CPNE5 GDF5-AS1 MRAS SPEF1 TRIM51BP FERMT2 BMP7 PRDM4 EEF1A1P28 PLAC8 SELENOV MYOF ALPG KRT8P48 COL6A2 AQP8 HMCN1 PODNL1 FBN1 SMIM10L2B RHOQ TMEM201 FRG1EP TLL1 SCG2
OSBP HSD17B14 CRY1 USP26 OR11H13P TNNT2 MRPS18AP1 CENPCP1 LDB3 PRKAG2 CLEC4F TTC24 FOXN4 BMP4 PRX VAX2 AVEN CRTAP HKDC1 STX18 CGN GXYLT1P3 GAPDHP46 HS3ST6 NPPC
DEFB109D RFPL1 DGAT2 MAPK8IP2 POLL JAM3 MARK1 WDR38 ARSI CPXM1 AP3D1 ZIC2 RBM47 TUBBP5 EIF3C MRPL3P1 SEPTIN7P9 GLI1 PRAMEF19 OSCP1 GRM4 KIF1A CLEC11A CFAP43 PRDM16
ATP5F1A CCDC187 PPP1R3B PTH1R ITPKB NLGN4Y UBTD1 CNN2P1 ETV7 FAM53A SLC22A6 CEACAMP10 CXXC5 RBM20 PSMB9 NDST1 HOXC11 CYCSP45 NOP56P1 KRT8P13 RIMS2 CERK TLE4 RGS9BP ATP5F1AP2
ISM2 THY1 C1QTNF9B HACE1 ZFP2 MRPS36P1 TRIM49C SSC5D XKR7 TNFSF9 UNC13A GNPDA1 SLC16A2 DNAJB13 CACNA1B B9D1 CDC42P6 NKX6-2 SLC30A8 MAP4K3 MAPK8IP1 CARS1P2 ART5 LAG3 PRR29
CCDC184 UAP1L1 LETM1P2 ANP32AP1 FGF11 SRRM3 RGN RGS21 FBXL16 C1QTNF8 RPL7AP28 SNX18P12 NPAS1 RRAGD TP53TG3D PABPC3 RFTN1 PTCH1 PFKP CDK7P1 COL11A2 CHRNA4 MYADML2 ST13P5 CBX1P4
MTAPP2 CA14 SLC16A9 NKAIN4 CD74 PGRMC1 DTX1 GAS2L1P2 TMSB4Y SCGB1A1 SDCBPP3 NANOS3 WNT10B GAPDHP40 NUDT14 SLC35F5 HAND1 SV2C PDLIM7 USP9Y DLX4 PPP1R14A BTG4 LYRM9 SEMA3C
HMGA2 NMRK2 RPS16P9 CPPED1 LIN28A FOXS1 RPL27AP5 HOXA1 PABPC1P10 OR5E1P OR1F1 FGF5 PRKG1 FNDC5 PPP1R1B RPS7P14 NR2C1 FAM86JP NMNAT1P3 PSG1 SGCA BOD1P1 BORCS7-ASMT F2RL1 BMPR1AP1
ZNRF4 RARRES2P11 NOS3 STEAP1B SEMA3F ACTG1P17 NXN RTL5 C5AR1 LLGL1 PPFIBP2 BIVM TOX2 SPTBN5 TMEM191B SBF2 DLGAP1 HNRNPA3P12 ITGAM TPM3P2 KLF18 MDGA1 AMPH ATP2A1 ZNF770
TGFBR3 MTRNR2L10 CSDC2 SPATA31A1 GPS2P1 GNAT1 CHCHD3P3 GFY PCDHGC5 RIBC2 GALNT13 GALNT11 RASGEF1A ALG1L10P PYCARD HOXD9 CALB1 CFAP184 MMADHC CAMK1G WDFY1 SOWAHA LYPLA2P2 LURAP1 PDGFRA
DLX2 TBC1D1 NYAP1 SOX15 FAM43B DACT3 TRIOBP KBTBD8 CCR5 CFAP144 FGF8 SPATA2L BMI1 ANKRD2 TNS3 GDF5 MYL3 UBQLN4P1 BEX2 SLC25A1P5 NUDT19P5 COX6B2 RPL13P2 CAND2 KRT18P41
ECM1 OTOF FZD5 TNK2 RFX3 SFRP5 FAM91A3P ATOH7 SNRPGP5 ZC3HAV1L OLFM2 IVD METRN PIK3C2A PDE6B PCDHB2 C1QL4 KRT18P54 TFDP3 RARRES2P4 LEMD3 RANP6 RHOH LETM2 SLC4A9
CLSTN2 PEPD MYBPC2 SLC46A2 FBXO2 HOXD8 CDH20 SECTM1 ZIC5 SPATA31A5 KRT8P9 ARHGEF15 ZBED1P1 LYZL1 HNRNPA1P38 LBX1 SMARCA4 LTBP2 SPTBN2 PLTP EIF4A1P10 DRC11 XXYLT1 TM4SF1 MORN5
RSPH4A HNRNPA3P8 DNMT3L RPL17P2 UQCRHP1 PRAMEF14 SCNN1A CACNG8 FAM90A13 SLC13A4 RBM17P1 MFNG AP2B1 TLN2 DYM RPSAP3 NEFH MTND1P21 ATP6V0A1 DAG1 YPEL2 CFAP126 HOXC10 ANKRD34A PCBP4
FBXO44 RPL7P8 EFR3A NPY2R KRT8P45 PGAM4 ATP1A3 WHRN LCNL1 INSRR IGF2BP1 FAM151A TTC36 POGLUT2 CRYBA1 CD8A DLX3 CNTNAP3 CCDC71L NF1P4 HNRNPA1P44 ID4 PEG10 GSX2 ASCL5
ABCC6P2 GALC KCNQ1 PRCD SARDH DUSP6 NXPH3 HCN2 TPBGL PSG2 LTC4S LTN1 NIPSNAP1 DOCK3 NEK11 HPD THAP12P5 COL1A1 AHNAK2 MFF CACNA1S PRRT2 MACF1 KRT8P37 CTNNBL1
RPL17P43 IGFBPL1 PLB1 TP53BP2 ZNF860 RPL17P45 LRRC75B GABRB3 MMRN2 IPO8P1 ZMYND12 SFR1P2 GNG7 ANKRD65 FADS2 INAVA PVRIG2P JPH3 PDZD2 TET1P1 USP17L22 SNX18P26 COL26A1 TRIM55 NIPA1
PEAR1 CASP3 GASK1B ACACA ADAMTS7 ENHO RAD51B PITPNM1 NALF2 ARMC8P1 AKAP12 UTY USP17L18 KCNQ2 SERPINF1 ST8SIA6 AMIGO2 SUCLG2 TPT1P9

Gene set: G401
